sphingosine-1-phosphate receptor activity
Gallus gallus, Gene Ontology annotations

Combining with the sphingolipid sphingosine-1-phosphate (S1P), and transmitting the signal across the membrane by activating an associated G-protein.

Identifier: GO:0038036
Synonyms: S1P receptor activity
Parent terms: is a bioactive lipid receptor activity
Aspect: molecular function
Evidence codes: IBA biological aspect of ancestor; IEA electronic annotation

Genes annotated directly (4):
- S1PR1 (sphingosine-1-phosphate receptor 1): enables, IEA; IBA
- S1PR2 (sphingosine-1-phosphate receptor 2): enables, IEA; IBA
- S1PR3 (sphingosine-1-phosphate receptor 3): enables, IEA
- S1PR4 (sphingosine-1-phosphate receptor 4): enables, IEA
